Organism: Mus musculus
Source: Gene Ontology annotations
Aspect: molecular function
Evidence codes: IBA biological aspect of ancestor; IEA electronic annotation; ISO sequence orthology; ISS sequence or structural similarity

Genes annotated directly (1):
- Ccr7: enables, ISS; IBA; IEA; ISO

GO term: chemokine (C-C motif) ligand 19 binding
Binding to chemokine (C-C motif) ligand 19.
Identifier: GO:0035757
Synonyms: CCL19 binding
Parent terms: is a C-C chemokine binding
